Set: regulation of mitotic nuclear division (GO:0007088)
Species: Caenorhabditis elegans
Database: WormEnrichr library Coexpression Predicted GO Biological Process 2018
Set type: genes predicted for the term from their co-expression with genes already linked to it

Genes (95):
- tim-1 (Protein timeless homolog)
- scc-1 (Sister chromatid cohesion protein 1)
- sqv-5 (Chondroitin sulfate synthase sqv-5;Hexosyltransferase)
- cpna-3 (VWFA domain-containing protein)
- mex-5 (Zinc finger protein mex-5)
- mre-11 (Double-strand break repair protein mre-11)
- plk-1 (Serine/threonine-protein kinase plk-1)
- isw-1 (Chromatin-remodeling complex ATPase chain isw-1)
- icp-1 (Inner centromere protein ARK-binding domain-containing protein)
- rcor-1 (REST corepressor rcor-1)
- zwl-1 (Protein zwilch homolog)
- cdk-1 (Cyclin-dependent kinase 1)
- puf-5 (Pumilio domain-containing protein 5)
- ulp-2 (Ubiquitin-like protease 2;Ubiquitin-like protease family profile domain-containing protein)
- tbp-1 (TATA-box-binding protein)
- sup-17 (Disintegrin and metalloproteinase domain-containing protein 10 homolog)
- mex-6 (Zinc finger protein mex-6)
- rnp-8 (RRM domain-containing protein)
- bath-42 (BTB and MATH domain-containing protein 42)
- fsn-1 (F-box/SPRY domain-containing protein 1)
- meg-2 (Protein meg-2)
- ifet-1 (Translational repressor ifet-1)
- mes-4 (Histone-lysine N-methyltransferase mes-4)
- oma-2 (CCCH-type zinc finger protein oma-2)
- cpb-3 (Cytoplasmic polyadenylation element-binding protein 3)
- hop-1 (Presenilin hop-1)
- mcm-7 (DNA replication licensing factor MCM7)
- pup-2 (PAP-associated domain-containing protein)
- ima-2 (Importin subunit alpha-2)
- usip-1 (U6 snRNA-specific terminal uridylyltransferase)
- pos-1 (RNA-binding protein pos-1)
- glp-1 (glp-1/Notch intracellular domain)
- orc-1 (Origin recognition complex subunit 1)
- pig-1 (Maternal embryonic leucine zipper kinase)
- hsr-9 (Protein hsr-9)
- tdpt-1 (5'-tyrosyl-DNA phosphodiesterase)
- cpg-1 (Chondroitin proteoglycan 1)
- tpxl-1 (TPX2 domain-containing protein)
- daf-18 (Phosphatidylinositol 3,4,5-trisphosphate 3-phosphatase and dual-specificity protein phosphatase daf-18)
- hrde-1 (Argonaute protein hrde-1)
- mex-1 (C3H1-type domain-containing protein)
- efl-1 (E2F/DP family winged-helix DNA-binding domain-containing protein)
- tbc-2 (PH domain-containing protein)
- samp-1 (Transmembrane protein 201 homolog)
- ari-1.4 (Ariadne domain-containing protein;RBR-type E3 ubiquitin transferase)
- meg-1 (Protein meg-1)
- rga-3 (Rho-GAP domain-containing protein)
- K12D12.5 (RNase H domain-containing protein)
- zif-1 (Zinc finger-interacting factor 1)
- gpd-1 (Glyceraldehyde-3-phosphate dehydrogenase 1)
- pie-1 (Pharynx and intestine in excess protein 1)
- puf-6 (Pumilio domain-containing protein 6)
- meg-4 (J domain-containing protein)
- dna-2 (DNA replication ATP-dependent helicase/nuclease DNA2)
- pcn-1 (Proliferating cell nuclear antigen)
- dscc-1 (Sister chromatid cohesion protein DCC1)
- apx-1 (Anterior pharynx in excess protein 1;Delta-like protein;EGF-like domain-containing protein)
- ced-3 (Cell death protein 3 subunit p17)
- sun-1 (Sun domain-containing protein 1)
- npp-14 (Nuclear pore complex protein 14)
- nos-1 (Nanos-type domain-containing protein)
- mei-1 (Meiotic spindle formation protein mei-1)
- rae-1 (mRNA export factor rae-1)
- spd-2 (Spindle-defective protein 2)
- meg-3 (uncharacterized protein)
- air-1 (Aurora kinase)
- cdc-25.1 (M-phase inducer phosphatase cdc-25.1)
- cdt-2 (WD_REPEATS_REGION domain-containing protein)
- hcp-4 (HoloCentric chromosome binding Protein)
- zen-4 (Kinesin-like protein)
- hcp-1 (HoloCentric chromosome binding Protein)
- cyk-4 (Rac GTPase-activating protein 1)
- gld-3 (Defective in germ line development protein 3)
- F52B5.2 (Protein kinase domain-containing protein)
- npp-10 (Nuclear pore complex protein Nup98)
- rfc-3 (Replication factor C subunit 3)
- ima-1 (Importin subunit alpha-1)
- zyg-11 (Early embryogenesis protein zyg-11)
- rad-51 (DNA repair protein RAD51 homolog)
- marc-3 (E3 ubiquitin-protein ligase marc-3)
- mcm-10 (Protein MCM10 homolog)
- spn-4 (RRM domain-containing protein)
- lex-1 (Tat-binding homolog 7)
- sep-1 (Separin homolog sep-1)
- act-2 (Actin-2)
- wee-1.3 (Membrane-associated tyrosine- and threonine-specific cdc2-inhibitory kinase wee-1.3)
- gon-14 (HAT C-terminal dimerization domain-containing protein)
- ani-1 (Anillin-like protein 1)
- snpc-1.2 (SNAPc (Small Nuclear RNA Activating Complex) homolog)
- lin-54 (CRC domain-containing protein;Protein lin-54)
- pold-1 (DNA polymerase delta catalytic subunit)
- ergo-1 (Piwi domain-containing protein;Piwi-like protein ergo-1)
- nasp-2 (Tetratricopeptide SHNi-TPR domain-containing protein)
- pgap-1 (GPI inositol-deacylase)
- gla-3 (C3H1-type domain-containing protein)
